# transferase complex

Organism: Mus musculus
Source: Gene Ontology annotations
Aspect: cellular component
Further genes annotated only to more specific terms: 1000
Evidence codes: IDA direct assay; IEA electronic annotation; ISO sequence orthology

A protein complex capable of catalyzing the transfer of a group, e.g. a methyl group, glycosyl group, acyl group, phosphorus-containing, or other groups, from one compound (generally regarded as the donor) to another compound (generally regarded as the acceptor).

Genes annotated directly (6):
- Atg12 (autophagy related 12): part of, IDA PMID:20723759
- Atg5 (autophagy related 5): part of, IDA PMID:20723759
- Gtpbp3 (GTP binding protein 3): part of, ISO
- Mto1 (mitochondrial tRNA translation optimization 1): part of, ISO
- Pias4 (protein inhibitor of activated STAT 4): part of, IDA PMID:19955185
- Wdr77 (WD repeat domain 77): part of, IEA

Genes annotated directly: part of, IEA; ISO (8):
Qtrt2 Cdk5rap3 Sepsecs Ufl1 Qtrt1 Ddrgk1 Thg1l Ube2i

Identifier: GO:1990234
Parent terms: is a catalytic complex
Child terms with annotated genes: ubiquitin ligase complex (407); EKC/KEOPS complex (7); glycosylphosphatidylinositol-N-acetylglucosaminyltransferase (GPI-GnT) complex (8); palmitoyltransferase complex (12); acetolactate synthase complex (1); CAAX-protein geranylgeranyltransferase complex (2); glycine cleavage complex (3); protein farnesyltransferase complex (2); Rab-protein geranylgeranyltransferase complex (4); oligosaccharyltransferase complex (14); fatty acid elongase complex (2); protein N-acetylglucosaminyltransferase complex (1); ubiquitin conjugating enzyme complex (8); mannosyltransferase complex (8); 4-aminobutyrate transaminase complex (1); polyprenyl diphosphate synthase complex (4); Atg12-Atg5-Atg16 complex (6); methyltransferase complex (119); fatty acid beta-oxidation multienzyme complex (3); GPI-anchor transamidase complex (5); oxoglutarate dehydrogenase complex (7); methionine adenosyltransferase complex (3); transferase complex, transferring phosphorus-containing groups (301); SUMO ligase complex (13); tRNA-guanine transglycosylase complex (2); 2-(3-amino-3-carboxypropyl)histidine synthase complex (2); ATP-dependent citrate lyase complex (1); branched-chain alpha-ketoacid dehydrogenase complex (4); oxoadipate dehydrogenase complex (3); acetyltransferase complex (109); sulfurtransferase complex (7); GTPBP3-MTO1 complex (2)
